# sodium:amino acid symporter activity (GO:0005283)

Organism: Drosophila melanogaster
Source: FlyEnrichr library GO Molecular Function 2018
Set type: genes annotated to a Gene Ontology molecular function

Genes (18):
- blot (bloated tubules)
- CG13793 (uncharacterized protein)
- CG13794 (uncharacterized protein)
- CG13795 (uncharacterized protein)
- CG13796 (uncharacterized protein)
- CG15279 (uncharacterized protein)
- CG1698 (uncharacterized protein)
- CG31904 (uncharacterized protein)
- CG33296 (uncharacterized protein)
- CG4476 (uncharacterized protein)
- CG8850 (uncharacterized protein)
- Eaat1 (Excitatory amino acid transporter 1)
- Eaat2 (Excitatory amino acid transporter 2)
- Gat (GABA transporter)
- GlyT (Glycine transporter)
- List (Lithium-inducible SLC6 transporter)
- NAAT1 (Nutrient Amino Acid Transporter 1)
- Ntl (Neurotransmitter transporter-like)
